CLIC1 (Homo sapiens): relations recorded in curated interaction databases

CLIC1 interacts with ACO2 (BioGRID) [PMID 31536960]; ACTB (IntAct/BioGRID) [PMID 26496610]; ADA (BioGRID) [PMID 31536960]; ADPRS (BioGRID) [PMID 31536960]; AGR2 (BioGRID) [PMID 30575818]; AKAP9 (BioGRID/HPRD) [PMID 12163479]; ALDH4A1 (BioGRID) [PMID 31536960]; ALOX5AP (IntAct/BioGRID) [PMID 21988832]; ANLN (IntAct/BioGRID) [PMID 26496610, 31586073]; ARCN1 (BioGRID) [PMID 31536960]; ARF6 (IntAct) [PMID 17353931]; ARRB2 (IntAct/BioGRID) [PMID 17620599]; ATF2 (IntAct/BioGRID) [PMID 22304920]; ATG16L1 (BioGRID) [PMID 30196744]; ATP5PB (IntAct/BioGRID) [PMID 21988832]; ATP6V0A1 (IntAct/BioGRID) [PMID 21988832]; ATP6V0C (IntAct/BioGRID) [PMID 21988832]; BAG1 (BioGRID) [PMID 34428256]; BAP1 (BioGRID) [PMID 35446349]; BCAR1 (IntAct) [PMID 28007913]; BIRC3 (BioGRID) [PMID 30948266]; BMI1 (IntAct/BioGRID) [PMID 34316702]; BRCA1 (BioGRID) [PMID 26831064]; BRD4 (BioGRID) [PMID 32416067, 35987950]; CAPZA2 (IntAct/BioGRID) [PMID 26496610].
CLIC1 interacts with CCND2 (BioGRID) [PMID 27371349]; CDC27 (BioGRID) [PMID 32152539]; CDH1 (BioGRID) [PMID 25468996]; CDK2 (BioGRID) [PMID 21319273]; CFTR (IntAct/BioGRID) [PMID 26618866, 29924966, 31324722, 35156780, 36012204]; CLEC4D (BioGRID) [PMID 34709727]; CLIC4 (BioGRID) [PMID 31536960]; CMPK1 (BioGRID) [PMID 31536960]; COG3 (BioGRID) [PMID 26344197]; COLEC10 (HPRD) [PMID 16236267]; CPT1A (IntAct/BioGRID) [PMID 21988832]; CUL7 (BioGRID) [PMID 24711643]; DDAH1 (BioGRID) [PMID 31536960]; DDB1 (BioGRID) [PMID 26344197]; E2F1 (IntAct) [PMID 34591642]; EFTUD2 (BioGRID) [PMID 28515276]; ENO1 (BioGRID) [PMID 31536960]; EPB41 (IntAct) [PMID 17353931]; ESR1 (IntAct/BioGRID) [PMID 31527615]; ESR2 (BioGRID) [PMID 29509190]; EWSR1 (BioGRID) [PMID 24999758]; EZH2 (BioGRID) [PMID 36517590]; FANCD2 (BioGRID) [PMID 31180492]; FBXO6 (BioGRID) [PMID 22268729]; FDX1 (BioGRID) [PMID 31536960].
CLIC1 interacts with FN1 (BioGRID) [PMID 19738201]; FRA10AC1 (BioGRID) [PMID 26344197]; GABARAPL1 (IntAct) [PMID 20562859]; GCSH (BioGRID) [PMID 31536960]; GGPS1 (BioGRID) [PMID 35831314]; GLOD4 (BioGRID) [PMID 31536960]; GM2A (BioGRID) [PMID 31536960]; GPC1 (BioGRID) [PMID 27576135]; GPI (BioGRID) [PMID 31536960]; GRHPR (BioGRID) [PMID 31536960]; GRK5 (BioGRID) [PMID 22952844]; GSTP1 (BioGRID) [PMID 31536960]; HDAC4 (BioGRID) [PMID 27684187]; HDAC6 (BioGRID) [PMID 35676659]; HDHD3 (BioGRID) [PMID 31536960]; HDLBP (BioGRID) [PMID 36244648]; HIBCH (BioGRID) [PMID 26344197]; HINT2 (BioGRID) [PMID 31536960]; HLA-B (IntAct) [PMID 17353931]; HNF1B (BioGRID) [PMID 27684187]; HNRNPH1 (BioGRID) [PMID 26760575]; HPSE (IntAct/BioGRID) [PMID 30833792]; HSD17B10 (BioGRID) [PMID 26344197]; HSPA8 (BioGRID) [PMID 32687490]; IDH2 (BioGRID) [PMID 31536960].
CLIC1 interacts with IKBKE (IntAct) [PMID 17353931]; IKBKG (IntAct/BioGRID) [PMID 21988832]; IQGAP1 (IntAct/BioGRID) [PMID 26496610]; ISG15 (BioGRID) [PMID 16009940]; ITGA4 (BioGRID) [PMID 22623428]; JUN (IntAct) [PMID 25609649]; KIF14 (BioGRID) [PMID 31586073]; LMNA (BioGRID) [PMID 35271311]; LMTK3 (IntAct/BioGRID) [PMID 35384245]; LRRK2 (IntAct/BioGRID) [PMID 31046837]; LSM1 (BIND/IntAct/BioGRID/HPRD) [PMID 14667819, 29395067, 32296183]; LZTR1 (BioGRID) [PMID 30442762]; MAP3K7 (IntAct/BioGRID) [PMID 32707033]; MCC (IntAct) [PMID 17353931]; MED19 (BioGRID) [PMID 35271311]; MEOX2 (BioGRID) [PMID 32296183]; MLH1 (IntAct) [PMID 20706999]; MTHFD2 (BioGRID) [PMID 26344197]; MYC (BioGRID) [PMID 29467282, 36424410]; MYO5C (IntAct/BioGRID) [PMID 26496610]; MYOC (BioGRID/HPRD) [PMID 16289162]; NAA40 (BioGRID) [PMID 33916271]; NDUFAB1 (BioGRID) [PMID 31536960]; NENF (BioGRID) [PMID 31536960]; NHSL2 (IntAct/BioGRID) [PMID 32296183].
CLIC1 interacts with NMI (BioGRID) [PMID 35831314]; NTF4 (IntAct/BioGRID) [PMID 21988832]; NTMT1 (BioGRID) [PMID 35831314]; NTRK1 (BioGRID) [PMID 25921289]; NUP62 (IntAct/BioGRID) [PMID 21988832]; NUPR1 (BioGRID) [PMID 32780723]; OTUB1 (IntAct) [PMID 26752685]; PARK7 (BioGRID) [PMID 31536960]; PDHB (BioGRID) [PMID 35831314]; PDP1 (BioGRID) [PMID 31536960]; PGLS (BioGRID) [PMID 31536960]; PGM1 (BioGRID) [PMID 31536960]; POLB (BioGRID) [PMID 35831314]; PPM1B (BioGRID) [PMID 37506885]; PPP1CC (IntAct/BioGRID) [PMID 26496610]; PRDX4 (BioGRID) [PMID 21988832]; PRDX6 (BioGRID) [PMID 31536960]; PRKD1 (IntAct/BioGRID) [PMID 31980649]; PRKN (BioGRID) [PMID 35256949, 35509820, 35987950]; PRNP (IntAct/BioGRID) [PMID 29791485]; PROSER2 (IntAct/BioGRID) [PMID 28514442, 33961781]; PSMA1 (BioGRID) [PMID 26344197]; PSMA5 (BioGRID) [PMID 26344197]; PSMD10 (IntAct/BioGRID) [PMID 24338975]; RAF1 (BioGRID) [PMID 36244648].
CLIC1 interacts with RANBP9 (BioGRID) [PMID 35833506]; RBM39 (BioGRID) [PMID 28302793]; RDX (BioGRID) [PMID 26344197]; RHOB (BioGRID) [PMID 31871319]; RIGI (BioGRID) [PMID 32513696]; RIOX2 (BioGRID) [PMID 35831314]; RPLP1 (IntAct/BioGRID) [PMID 21988832]; SDF2L1 (IntAct/BioGRID) [PMID 28514442, 33961781]; SEPHS1 (BioGRID) [PMID 26344197]; SERPINA5 (IntAct) [PMID 24388360]; SH2D3C (IntAct/BioGRID) [PMID 31980649]; SLC33A1 (IntAct/BioGRID) [PMID 26496610]; SOD1 (BioGRID) [PMID 31536960]; SOX2 (BioGRID) [PMID 34732716]; ST13 (BioGRID) [PMID 26344197]; STAT3 (IntAct) [PMID 34591642]; STK38L (IntAct) [PMID 30108113]; SYNPO (IntAct/BioGRID) [PMID 26496610]; TAGLN (IntAct) [PMID 32774160]; TAGLN3 (BioGRID) [PMID 26344197]; TGOLN2 (BioGRID) [PMID 35696571]; THRA (IntAct/BioGRID) [PMID 21988832]; TOR1A (BioGRID) [PMID 35831314]; TPI1 (BioGRID) [PMID 31536960]; TPRN (BIND/IntAct/BioGRID) [PMID 14667819, 28514442, 32296183, 33961781].
CLIC1 interacts with TRAPPC2 (BioGRID/HPRD) [PMID 12681486]; TRAPPC2B (BioGRID/HPRD) [PMID 12681486]; TRIM37 (BioGRID) [PMID 33194618]; TRIM67 (BioGRID) [PMID 36215168]; TXNL1 (BioGRID) [PMID 31536960]; U2AF2 (BioGRID) [PMID 26641092]; UCHL1 (BioGRID) [PMID 31536960]; VCAM1 (IntAct/BioGRID) [PMID 19738201, 22623428]; VCP (BioGRID) [PMID 35562734]; VIRMA (BioGRID) [PMID 29507755]; WDR77 (BioGRID) [PMID 28977470]; XRCC5 (BioGRID) [PMID 35831314]; XRCC6 (BioGRID) [PMID 35831314]; YAF2 (BioGRID) [PMID 27684187]; YAP1 (BioGRID) [PMID 27684187]; ZNF184 (IntAct/BioGRID) [PMID 21988832]; ZNF302 (IntAct/BioGRID) [PMID 21988832]; ZRANB1 (BioGRID) [PMID 35944360].